Organism: Mus musculus
Source: Alliance of Genome Resources disease annotations
Evidence codes: IEA electronic annotation

Associated genes (1):
- Scn4a (sodium channel, voltage-gated, type IV, alpha): implicated via orthology, IEA based on SCN4A (Hsa)

Disease: paramyotonia congenita of Von Eulenburg
A neuromuscular disease characterized by onset in infancy or early childhood of bouts of myotonia and muscle weakness that are increased by cold exposure that has material basis in heterozygous mutation in the SCN4A gene on chromosome 17q23.3.
Identifier: DOID:0111538
Synonyms: Eulenburg disease; myotonia congenita intermittens; paralysis periodica paramyotonica; PARAMYOTONIA CONGENITA; PMC; Von Eulenburg paramyotonia congenita
Parent terms: is a autosomal dominant disease; is a myotonic disease
